Organism: Homo sapiens
Source: Harmonizome
Biomolecular interactions between metabolites and proteins, such as processing enzymes, curated from literature

## Oxyphencyclimine
Genes: CHRM1, CHRM2, CHRM3

## 3a,7a-Dihydroxy-5b-cholestanoyl-CoA
Genes: ACAA1, ACAA2, ACAD8, HADHB, SLC27A5

## Echothiophate
Genes: BCHE

## N,N-Dimethylaniline
A tertiary amine that is aniline in which the amino hydrogens are replaced by two methyl groups. (Chemical Entities of Biological Interest Ontology, CHEBI_16269)
Genes: FMO1, FMO2, FMO3, FMO4, FMO5, FMO6P

## Levobunolol
A cyclic ketone that is 3,4-dihydronaphthalen-1-one substituted at position 5 by a 3-(tert-butylamino)-2-hydroxypropoxy group (the S-enantiomer). A non-selective beta-adrenergic antagonist used (as its hydrochloride salt) for treatment of glaucoma. (Chemical Entities of Biological Interest Ontology, CHEBI_6438)
Genes: ADRB1, ADRB2

## cis-Aconitic acid
The cis-isomer of aconitic acid. (Chemical Entities of Biological Interest Ontology, CHEBI_32805)
Genes: ACO1, ACO2

## Triamterene
Genes: SCNN1A, SCNN1B, SCNN1D, SCNN1G

## Biliverdin
A linear tetrapyrrole produced in the reticuloendothelial system by the first step of heme degradation, catalysed by heme oxygenase. (Chemical Entities of Biological Interest Ontology, CHEBI_17033)
Genes: BLVRA, BLVRB, HMOX1, HMOX2

## Deoxyhypusine
An L-lysine derivative in which the N(6) of the lysine is substituted with a 4-aminobutyl group. (Chemical Entities of Biological Interest Ontology, CHEBI_50038)
Genes: DHPS, DOHH

## Quinestrol
Genes: ESR1

## Lubiprostone
Genes: CBR1, CLCN2

## Quinoline-4,8-diol
A dihydroxyquinoline that has formula C9H7NO2. (Chemical Entities of Biological Interest Ontology, CHEBI_28883)
Genes: MAOA, MAOB

## 7a-Hydroxy-5b-cholestan-3-one
Genes: AKR1C4, AKR1D1

## 3a-Hydroxy-5b-pregnane-20-one
Genes: AKR1C4

## Formoterol
Genes: ADRB2, CYP2A6, CYP2C19, CYP2C9, CYP2D6

## 3a,21-Dihydroxy-5b-pregnane-11,20-dione
Genes: AKR1C4, HSD11B1, HSD11B2

## 3-Hydroxy-L-proline
The L-stereoisomer of 3-hydroxyproline. (Chemical Entities of Biological Interest Ontology, CHEBI_20056)
Genes: P3H1, P3H2, P3H3

## Benzo[a]pyrene-7,8-oxide
A pyrene that has formula C20H12O. (Chemical Entities of Biological Interest Ontology, CHEBI_34563)
Genes: EPHX1

## 2,4-Diamino-6-nitrotoluene
Genes: NAT1, NAT2

## (13E)-11a-Hydroxy-9,15-dioxoprost-13-enoic acid
Genes: CBR1

## P1,P4-Bis(5'-xanthosyl) tetraphosphate
A purine ribonucleoside 5'-tetraphosphate compound having 5'-xanthosyl residues at the P(1)- and P(4)-positions. (Chemical Entities of Biological Interest Ontology, CHEBI_28400)
Genes: NUDT2

## Ethylene oxide/propylene oxide copolymer (avg m w 9,760 - 13,200)
Genes: EPHX2

## N'-Formylkynurenine
A non-proteinogenic amino acid derivative that has formula C11H12N2O4. (Chemical Entities of Biological Interest Ontology, CHEBI_18377)
Genes: AFMID, IDO1, IDO2, KYNU

## Phosphoribosyl formamidocarboxamide
Genes: ATIC, CANT1, ITPA

## 3,5-Diiodo-L-tyrosine
A diiodotyrosine that is L-tyrosine carrying iodo-substituents at positions C-3 and C-5 of the benzyl group. It is an intermediate in the thyroid hormone synthesis. (Chemical Entities of Biological Interest Ontology, CHEBI_15768)
Genes: IYD, TPO

## 3beta-Hydroxypregn-5-en-20-one sulfate
Genes: STS, SULT2B1

## Trichlormethiazide
Genes: ATP1A1, CA1, CA2, CA4, SLC12A1

## 2-(Formamido)-N1-(5-phospho-D-ribosyl)acetamidine
A ribose monophosphate that has formula C8H16N3O8P. (Chemical Entities of Biological Interest Ontology, CHEBI_18413)
Genes: GART

## 3-Methyl-1-hydroxybutyl-ThPP
A thiamine phosphate that has formula C17H29N4O8P2S. (Chemical Entities of Biological Interest Ontology, CHEBI_80220)
Genes: BCKDHA, BCKDHB

## Deoxyribose 5-phosphate
Genes: DERA, PGM2, RBKS


Collection: HMDB Metabolites of Enzymes
